Organism: Homo sapiens
Source: Harmonizome dataset CORUM Protein Complexes
Set type: protein complex
Association: protein-protein complex associations from curated complexes
Measurement: association by literature curation

Genes (16):
- STAG2 (STAG2 cohesin complex component)
- CHD3 (chromodomain helicase DNA binding protein 3)
- SMC3 (structural maintenance of chromosomes 3)
- HDAC1 (histone deacetylase 1)
- MTA2 (metastasis associated 1 family member 2)
- MBD3 (methyl-CpG binding domain protein 3)
- HDAC2 (histone deacetylase 2)
- STAG1 (STAG1 cohesin complex component)
- RBBP7 (RB binding protein 7, chromatin remodeling factor)
- SMC1A (structural maintenance of chromosomes 1A)
- MBD2 (methyl-CpG binding domain protein 2)
- RAD21 (RAD21 cohesin complex component)
- MTA1 (metastasis associated 1)
- BAZ1A (bromodomain adjacent to zinc finger domain 1A)
- SMARCA5 (SNF2 related chromatin remodeling ATPase 5)
- RBBP4 (RB binding protein 4, chromatin remodeling factor)

Gene list: SNF2h-cohesin-NuRD complex
Link: http://mips.helmholtz-muenchen.de/genre/proj/corum/complexdetails.html?id=282
